Gene set: PMC10855920__F2
Species: Homo sapiens
Database: Harmonizome dataset PFOCR Pathway Figure Associations 2024
Description: Innate and adaptative immune systems (Pathway Figure Optical Character Recognition, )
Study: PMC10855920
Link: https://pfocr.wikipathways.org/figures/PMC10855920__F2.html
Set type: pathway
Association: protein-pathway associations extracted from figures in published literature
Measurement: association by literature curation

Genes (10):
- CD4 (CD4 molecule)
- IL4R (interleukin 4 receptor)
- IRF3 (interferon regulatory factor 3)
- MYD88 (MYD88 innate immune signal transduction adaptor)
- TAB2 (TGF-beta activated kinase 1 (MAP3K7) binding protein 2)
- TAB3 (TGF-beta activated kinase 1 (MAP3K7) binding protein 3)
- TLR2 (toll like receptor 2)
- TLR3 (toll like receptor 3)
- TRAF3 (TNF receptor associated factor 3)
- TRAF6 (TNF receptor associated factor 6)
